# normal vegetative cell size

Organism: Schizosaccharomyces pombe
Source: PomBase single-locus phenotype annotations
Further genes annotated only to more specific terms: 438

A cell morphology phenotype observed in the vegetative growth phase of the life cycle in which a cell has normal volume and dimensions.

Genes whose perturbation gives this phenotype (15):
- fin1 (NIMA-like serine/threonine protein kinase Fin1): fin1-ts1 (amino_acid_mutation, Not assayed or wild type, microscopy) PMID:12065422
- wis2 (cyclophilin family peptidyl-prolyl cis-trans isomerase Wis2): wis2delta (deletion, cell growth assay) PMID:8599928
- prl46 (Schizosaccharomyces specific protein): prl46delta (deletion, microscopy) PMID:32594847
- wee1 (protein kinase Wee1): wee1-50 (amino_acid_mutation, Not assayed or wild type, microscopy) PMID:1464319
- cig2 (G1/S-specific B-type cyclin Cig2): cig2delta (deletion, microscopy) PMID:8887552
- gsk3 (serine/threonine protein kinase Gsk3): gsk3delta (deletion, microscopy) PMID:28281664
- ppa1 (serine/threonine protein phosphatase PP2A catalytic subunit Ppa1): ppa1delta (deletion, microscopy) PMID:1756736
- alg10 (dolichyl-phosphate-glucose--glycolipid alpha-glucosyltransferase Alg10): alg10delta (deletion, cell growth assay) PMID:30389790
- cdr2 (serine/threonine protein kinase Cdr2): cdr2+ (wild_type, Overexpression, microscopy) PMID:24316795
- sfr1 (DNA recombination mediator Sfr1): sfr1delta (deletion, microscopy) PMID:19185548
- gpa2 (heterotrimeric G protein alpha-2 subunit Gpa2): gpa2delta (deletion, microscopy) PMID:1340462
- rrp2 (DNA translocase/ SUMO-targeted ubiquitin ligase E3): rrp2delta (deletion, microscopy) PMID:19185548
- rrp1 (ATP-dependent DNA helicase): rrp1delta (deletion, microscopy) PMID:19185548
- cdr1 (serine/threonine protein kinase (NIM1 family) Cdr1/Nim1): nim1(1-291) (partial_amino_acid_deletion, Overexpression, microscopy) PMID:9135149
- cdc25 (protein tyrosine phosphatase Cdc25): cdc25-d1 (fusion_or_chimera, Not assayed or wild type, Western blot assay) PMID:28479325

Identifier: FYPO:0001124
Synonyms: normal cell size during vegetative growth
Parent terms: is a normal phenotype
Child terms with annotated genes: normal volume vegetative cell (55); cut, normal size cell (4); vegetative cell, abnormal cell shape, normal cell size (420); viable vegetative cell with normal cell size (231)
